Organism: Homo sapiens
Source: miEAA, NPInter mature

microRNAs (7):
- hsa-miR-145-3p
- hsa-miR-205-5p
- hsa-miR-28-3p
- hsa-miR-3139
- hsa-miR-338-3p
- hsa-miR-5195-3p
- hsa-miR-708-3p

microRNA set: NONHSAG002331
